Organism: Mus musculus
Source: MSigDB 2026.2.Mm, GO biological process

Members (1153):
Cep78, Tubb5, Stx18, Dzip1, Zfp574, Ubqln2, Csnk1d, Fbxw8, Xrcc5, Dnaaf1, Dnai4, Garin1a, Rps19, Dnal1, Kifc5b, Ehd2, Cd34, Unc119b, Ndufab1, Noto, Uhrf1, Plin5, Wee2, Pspc1, Armc9,
Bbof1, Prkdc, Setd2, Dnah1, Mospd2, Odad4, Cep290, Tmem216, Wrap73, Cfap298, Nek1, Casq1, Rab32, Cln3, Dnah12, Tekt4, Rps25, Pln, Styxl1, Rnf5, Dync2h1, Ngrn, Rps6kb1, Atg4c, Actr3,
Rilp, Cep72, Myom3, Rpl11, Ccdc13, Septin1, Ptpdc1, Plk4, Spink2, Retreg3, Sox30, Ccdc63, Mphosph9, Ang2, Ccdc96, Ehmt2, Cfap46, Mfsd6l, Gm4841, Cfap57, Tpm1, Sac3d1, Nlgn1, Atg16l2, Stam2,
Csmd2, Dnah3, Rab29, Atg101, Bccip, Cdc20b, Rab14, Rab1a, Lrfn4, Nme7, Mis18bp1, Npm1, Acrbp, Nptxr, Gtf2b, Abraxas2, Wdr90, Cfap54, Dynlt2b, Pla2g3, Odf2, Pink1, Kntc1, Gpsm2, Pisd,
Smcr8, Rab20, Spaca9, Micall1, Arl13a, Aaas, Vil1, Rab3gap1, Tctn1, Izumo3, Haus5, Traf3ip1, Prkaa1, Ift70b, Lsm14b, Elmod3, Scfd1, Zdhhc12, Luzp1, Epm2a, Ccdc146, Cep250, Dnah7b, Spag17, Gmnc,
Kif4, Fsip2, Ccdc183, Rheb, Arl13b, Wipi2, Tubgcp4, Cltc, Kifc1, Epha4, Chmp2a, Sdccag8, Ccdc57, Tnnt1, Hps3, Mcidas, Rp1, Syk, Onecut2, Mycbpap, Mrto4, Nup62, Mef2c, Misp, Deup1,
Atg12, Myh11, Cplane2, Ndc80, Ino80, Adprhl1, Mtg2, Ubxn10, Rps15, Traf6, Arfip2, Arl8b, Cetn4, Shank3, Hjurp, Igf2bp1, Abl1, Csnk1a1, Kif11, Mir449b, Atg2b, Pcm1, Stard9, Limk2, Myo7a,
Cfap53, Btrc, Mir449c, Haus2, Heca, Tbc1d14, Prox1, Capn3, Rab34, C1qbp, Ago2, Ptprs, Dync2i1, Cul1, Slitrk3, Dynll1, Tbc1d30, Tmod4, Msn, Dnaaf5, Xirp1, Trim21, Vps37c, Poc1a, Mir34c,
Atg16l1, Rfx2, Sec23ip, C1ql2, Kpnb1, Snap29, Stx17, Atm, Wapl, Tufm, Ccdc159, Tmprss12, Ulk1, Becn2, Nop53, Sbds, Igtp, Gdi2, Dnah7a, Nasp, Cdk10, Incenp, Pwp2, Gm12185, Ppp2r1a,
Tmem138, Hdac6, Rfx3, Nlgn3, Atg4a, Chmp4b, Tom1, Csrp2, Fbxo5, Arf4, Edc3, Csrp3, Noct, Dnai1, Rsph9, Cenph, Ehd4, Asap1, Meig1, Ttll3, Chmp1b, Akap13, Rbm14, Chmp2b, Tbc1d7,
Rpgr, Six4, Zar1, Ccdc40, Map9, Rps14, Bnip3, Gtpbp10, Bbs5, Pla2g5, Pibf1, Usp10, Tekt2, Ptk2b, Cep70, Ccsap, Dnaaf2, Rab11fip3, Rdx, Cep97, Trp53inp2, F830016B08Rik, Eif5, Dhx30, Atxn2,
Rab7b, Dazap2, Dnali1, Ulk4, Cylc2, Ephb2, Cfap410, Cluap1, Krt19, Nrxn2, Lrba, Kat5, Mapk3, Ift140, Fam209, Abcc4, Lima1, Dync2i2, Ccnb2, Wnt5a, Tekt3, Srf, mt-Rnr2, Mterf3, Eif6,
Nsun4, Cfap157, Hydin, Rps3, Rabep2, Cep20, Hdac3, Mylk4, Dhx29, Cfap65, Atg14, Bbs9, Tmem80, Tsg101, Tfb1m, Pgm5, Ube3c, Vdac3, Prickle1, Tnrc6a, Cavin4, Haus4, Neurl2, Bbs4, Bloc1s6,
Ift52, Cbln1, Dnaaf6, Crk, Tmem67, Cylc1, Irgq, Septin2, Hnrnpu, Spag6l, Bbs7, Fabp2, Ccdc66, Actc1, Mettl15, Senp6, Ldb3, Prkaa2, Gabarap, Rab33b, Prrc2c, Cdc14a, Synpo2, Adamts9, Fitm2,
Rcc1, Cenpi, Exoc5, Mns1, Dctn1, Cep131, Mark4, Caskin1, Ap1b1, Mak, Tnnt3, Hoatz, Atg13, Wdr44, Ttc8, Tubgcp2, Rab19, Snx4, Cetn2, Nupr1, Aurkb, Rrs1, Armc2, Poldip2, Tmod1,
Usp33, Stx12, Ccdc28b, Iigp1, Edn1, Abraxas1, Rnf213, Dnah8, Pip4k2b, Ddb1, Atg2a, Rraga, Hspa1b, Sting1, Saxo1, C1ql3, Atg4d, Rab33a, Rab38, Birc5, Wipi1, Cc2d2b, Malsu1, Ankrd23, Clasp2,
Lsm4, D7Ertd443e, Cep83, Cpap, Wdr62, Kcnf1, Mettl13, Dnm2, Chek2, Rttn, Ahi1, Eif5b, Cenpk, Nphp1, Rpl10l, Nme8, Atmin, Alkbh5, Lzts2, Septin7, Disc1, Atg10, Ccno, Bcas2, Tctn2,
Kat2a, Exoc4, Fam149b, Elmod1, Vps4a, Rab23, Poc5, Ripor2, Erich3, Cenpp, Ap1s1, Ddx6, Mapre1, Nf2, Cnot6, Nek2, Rufy4, Cflar, Hsf1, Cirbp, Prkar1a, Nip7, Ckap2l, Rpl24, Wwtr1,
Elapor1, Ttbk2, Nsun2, Mcat, Rb1cc1, Retreg2, Tnnt2, Mkks, Rptor, Ythdf2, Tchp, Axdnd1, Kif2b, Wdr45, Parva, Gfy, Rsph1, Avil, Bag3, Cfap58, Trim37, Mettl17, Hps5, Rpf2, Ap3s2,
Ythdf1, Tia1, Wdr1, Csrp1, Rabl2, Rilpl1, Cfap206, Enkd1, Bscl2, Smim27, Prc1, Flnc, Nrxn1, Garin1b, Tubb1, Kif3b, Ablim3, Ccdc88a, Septin9, Atp6v1d, Ehd1, Cnot1, Oip5, Mrps2, Tmem39a,
Cep41, Garin3, Cds1, Cnot6l, Vps4b, Ntrk3, Pikfyve, Psen1, Grid2, C2cd3, Clasp1, Fam161a, Map10, Abcb6, Cenpx, Dnmbp, Evi5l, Ttc12, Cetn1, Cep295, Ttll1, Cnot2, Dync2li1, Casq2, Cenpe,
Dnah5, Tmem237, Ift88, Ptprd, Zmynd10, Notch1, Pdcd6ip, Aspm, Arhgap35, Clcn4, Ap1s2, Cfl2, Ccdc103, Ncor1, Fus, Cfap119, Ssx2ip, B3glct, Dhx37, Dicer1, Rrp7a, Tmem17, Trappc14, Rab1b, Pla2g4c,
Tbc1d12, Dzip1l, Trim32, Rab39, Myoz2, Vmp1, Myh10, Ambra1, Kctd10, Zfp207, Sass6, Map1lc3a, Ift22, Rp1l1, Pan3, Mrm2, Mybpc3, Mpv17l2, Phf23, Limd1, Sqle, Bbs10, Drc1, Ang, Pdgfra,
Haus6, Fuz, E2f4, Ldaf1, Inpp5e, G3bp1, Rps28, Haus3, Flna, Flii, Cep120, Drg1, Cilk1, Mir34b, Mis18a, Wdr11, Rfx4, Synpo, Lrrc45, Mettl1, Odf2l, Mtm1, Dnhd1, Ift56, Tpr,
Cfap44, Atg4b, Sdc1, Ap3s1, 2700049A03Rik, Stbd1, Fbxo24, Akap4, Coro1a, Kat2b, Pcdh15, Sipa1l1, Atg9b, Usp7, Abca3, Neb, Itgb1, Khdc3, Bmp10, Ppp2r1b, Jhy, Racgap1, Rab11a, Yap1, Cfap70,
Poc1b, Cep135, Myl2, Ska1, Intu, Nudcd3, Sppl2c, Lrguk, Dnaaf11, Atp2a2, Stk36, Wbp2nl, Nebl, Hdac2, Dlgap5, Dnah17, Cds2, Ythdf3, Rbx1, Crocc, Hps4, Cenpv, Pacs2, Cdk2, Atg3,
Onecut1, Bop1, Mdm1, Crkl, Rab17, Galnt11, Nectin2, Rps10, Cfap69, Cep295nl, Tbc1d21, Cep128, Mrm3, Ddx3x, Dnaaf3, Actr2, Ro60, Zranb1, Haus7, Adamts16, Dcaf17, Fhdc1, Nrap, Ccdc65, Prmt1,
Rsph4a, Ap1g1, Spata6, Tctn3, Ulk2, Eef1a2, Ift172, Dock7, Fbxo30, Atxn2l, Patl1, Ift25, Tubgcp6, Rilpl2, Cenpo, Lrrtm1, Lrrc46, Rc3h1, Hap1, Dnah2, Tmem231, Ccdc42, Irgm1, Myom1, Fastkd2,
Ift20, Adamts20, Dab2ip, Liat1, Nme5, Pip4k2c, Mks1, Nop2, Ap4m1, Ccdc78, Kat8, Fmr1, Pcnt, Chmp1b2, Haus8, Tesk1, Rnf4, Jmjd6, Cntrob, Ap3m1, Lrrk2, Cyld, Smim22, Zpbp, Actn2,
Cep152, Snx10, Ofd1, Fbf1, Cdca8, Mapk15, Cfap74, Wdr19, Ube2b, Bicd1, Fhod3, Pogz, Abi3bp, Lats1, Sdcbp, Eif2a, Cul3, Zfp423, Smc3, Cript, Fau, Qki, Ddx28, Misfa, Cby1,
Togaram1, Myoz1, Aurka, Nat9, Mlh1, Tpx2, Cenpw, Iqcb1, Stam, Dusp23, Rabl3, Srpx, Ubap2l, Ocrl, Ralb, Bbs2, Cep126, Cplane1, Marchf7, Gtpbp8, Iqub, Alpk1, Syt1, C9orf72, Cep76,
Rhoa, Abt1, Kif27, Tbc1d32, Agfg1, Mybph, Mdn1, Mtmr3, Dcdc2a, Rab10, Mypn, Macir, Kif3c, Dnai2, Rpl5, Lrrc4b, Ndufaf2, Lmod2, Sptbn2, Wnk1, Kcnj10, Tgtp1, Ska3, Smurf1, Ccdc28a,
Drc7, Nkx2-5, Emc6, Kif2a, Wdr45b, Gtpbp6, Slc24a5, Eml3, Snf8, Pfn4, Gsk3b, Ttc21b, Cdc20, Asb7, Mtg1, Ska2, Cdkl5, Tekt1, Cep164, Pdcl2, Plk1, Actg1, Kctd17, Fitm1, Zmynd12,
Synpo2l, Kansl1, Tbc1d31, Tbpl1, Htt, Tmod2, Pik3c3, Mfsd14a, Lrrc23, Ablim1, Foxj1, Ccdc61, Pierce2, Pum2, Cdkl1, Dtnbp1, AU040320, Ang6, Ttc39c, Myom2, Ap3b1, B9d2, Fxr1, Chmp4c, Cc2d2a,
Ccdc181, Ccdc39, Dcaf13, Rpgrip1l, Ulk3, Atp6v0d1, Reln, Cnot7, Ogfod1, Dync1h1, Tpgs1, Ak7, Actl7a, H3f3c, Ift122, Rab8a, B9d1, Mterf4, Cenpc1, Vps11, Gabarapl2, Pqbp1, Cfap73, Dnaaf6rt, Deptor,
Armc12, Abi3, Rab43, Tmem175, Ctsd, Bbs1, Efnb1, Nrxn3, Tcirg1, Moap1, Gm5431, Rab7, Gk2, Syt7, Dnai3, Aup1, Ubqln1, Haus1, Stil, Mzt1, Ptpn23, Tapt1, Chmp3, Arl3, Cep63,
Iqsec2, Pten, Kif23, Mybpc1, Cfap47, Pkhd1, Vps37b, Snx18, Patl2, Kcnq1, Cfap97d1, Neurl1a, P2rx7, Pip4k2a, Atg7, Celsr3, Cibar2, Ccdc15, Ift46, Daw1, Tmf1, Snx30, Cep19, Rab3ip, Dnajb13,
Rcc1l, Rab3gap2, Numa1, Spice1, Mfn2, Fez1, Washc1, Sh3glb1, Rpsa, 9930111J21Rik1, Pafah1b1, Negr1, Rragc, Stag1, Hif1a, Chmp1a, Clxn, Spag16, Hdac7, Atg5, Zpbp2, Ift27, Mylk3, Ift74, Fnbp1l,
Ang4, Chmp5, Rbfa, Lpar1, Spef1, Gas8, Myoz3, Syne1, Odad3, Tmod3, Cep85, Bbip1, Sclt1, Pls1, Tgtp2, Rps6, Klc3, Ccdc113, Ccp110, Dcx, Chn2, Tekt5, Ccdc38, Map1lc3b, Mybl2,
Vangl2, Ttll8, Gabarapl1, Mir449a, Eif2s1, Spaca1, Sqstm1, Cav3, Il1rap, Cfap161, Ppp1r35, Ogt, Myh6, Lrsam1, Hps1, Ap1s3, Ccdc69, Sec22b, Plk2, Surf6, Mapre2, Tubgcp5, Cdc14b, Brix1, Itgb3bp,
Ccdc136, Txndc15, Lrrtm2, Washc5, Kif15, Cenpn, Fsip1, Pan2, Arhgef9, Atg9a, Gap43, Pierce1, Ehd3, Caprin1, Rpgrip1, Hyls1, Septin12, Lmod3, Prickle2, Snx7, Tmem107, Spg11, Cenpa, Sdc4, Tbc1d20,
Nptx1, Stag2, Wdpcp, Ift80, Kif24, Mis12, Mir129-2, Cibar1, Fabp4, Ift81, Zfyve1, Lmod1, Ttll5, Dnaaf4, Tcap, Smc1a, Ezr, Cep89, Alms1, Arl6, Cfap91, Cep192, mt-Rnr1, Rps23, Gsn,
Kash5, Ang5, Cep350, Cdk5rap2, Cfap20, Nphp3, Chmp7, Ap3d1, Wdr35, Rab11b, Lrfn1, Plec, Rsph6a, Snhg15, Actl9, Atxn10, Syne2, Mapre3, Tmem41b, Cfap221, Sugt1, 4933427D14Rik, Cfap100, Noa1, Ntng2,
Cep162, Ift43, Odad1, Nbdy, Kif3a, Slc9a8, Iqcn, Spef2, Retreg1, Prkd1, Celsr2, Usp9x, Nlgn2, Cfap61, Eif4enif1, Ar, Csde1, Nsun7, Grb7, Becn1, Cep44, Dnah7c, Tubgcp3, Arhgef10, Golga2,
Agfg2, Chmp6, Fgfr1, Kif2c, Irgm2, Eral1, Fabp1, Trappc12, Rnf186, Spag5, Myl9, Eqtn, Ap5z1, Klhl41, Rpl38, Fez2, Lamtor1, Mybpc2, Yif1b, Cabcoco1, Akt1, Iqcg, Lama5, Vps13b, Kansl3,
Mcrs1, Rangrf, Ep300, Mtor, G3bp2, Acta1, Efl1, Ift57, Krt8, Entr1, Ccdc188, Rab40c, Ap1m1, Spag1, Smad4, Pdgfrb, Dnaaf10, Hps6, Cenpt, Adig, Ttn, Odad2, Hspa1a, Trp53inp1, Cfap43,
Gorab, Wnk3, Lsm14a

Gene set: GOBP_ORGANELLE_ASSEMBLY
organelle assembly
Exact source: GO:0070925
